# regulation of mRNA metabolic process

Organism: Drosophila melanogaster
Source: Gene Ontology annotations
Aspect: biological process
Evidence codes: IEA electronic annotation

Any process that modulates the frequency, rate or extent of mRNA metabolic process.

Genes annotated directly (1):
- how (held out wings): involved in, IEA

Further genes annotated to more specific terms (206):
AGO1, AGO2, AGO3, asf1, aub, B52, bol, Brr2, bru1, bru2, bru3, bsf, Caper, CG10384, CG10418, CG10445, CG11360, CG11454, CG13850, CG13928, CG14230, CG14618, CG14641, CG15262, CG15747,
CG2124, CG2145, CG2926, CG31643, CG31759, CG34354, CG3927, CG4021, CG4119, CG42360, CG4619, CG46385, CG4896, CG6576, CG6999, CG7879, CG8565, CG9705, Cnot4, Cpsf6, crn, cu, cup, Cyp40, Dbp45A,
DCP1, DCP2, Dcps, Doa, dom, Edc3, eIF4A, elav, fand, fl(2)d, Flacc, Fmr1, fne, Ge-1, gw, Hakai, Hel25E, hfp, HnRNP-K, Hrb27C, Hrb87F, Hrb98DE, Imp, Kots, krimp,
lark, larp, lin-28, LSm-4, LSm1, Lsm11, maca, Marf1, mbf1, mbl, me31B, Mettl14, Mettl3, mir-1, mir-1011, mir-11, mir-12, mir-124, mir-125, mir-137, mir-210, mir-252, mir-263b, mir-276a, mir-277,
mir-279, mir-283, mir-2b-1, mir-317, mir-31a, mir-5, mir-8, mir-92a, mir-964, mir-965, mir-969, mir-980, mir-9a, mir-9b, mir-ban, mir-bft, mir-let7, mkg-p, mle, mod, mub, Nab2, nito, Not1, Not10,
Not11, Not3, nsr, obe, osk, Pabp2, PAN2, PAN3, Patr-1, pcm, pea, Pep, Pitslre, piwi, Pop2, Pos, pps, Prp16, Prp19, Prp39, Prp5, Prp6, ps, Psi, pum,
qin, qkr54B, qkr58E-1, qkr58E-2, qkr58E-3, Rbfox1, Rbp1, Rbp1-like, Rcd-1, Rcd-1r, Regnase-1, Rga, Rm62, roq, Rox8, Rrp5, Rsf1, Saf-B, salm, SC35, SF2, Sf3a1, SLIRP1, smg, snf,
snRNP-U1-70K, snRNP-U1-C, Son, Spf30, Spf45, spn-E, sqd, Srp54, SRPK, Srpk79D, Srrm1, ssx, Sxl, Syp, Tailor, tapas, tej, Tis11, Tnpo-SR, tra2, trv, tst, twin, U2af38, U2af50,
Unr, Upf1, vir, x16, Ythdc1, Ythdf

Identifier: GO:1903311
Synonyms: regulation of mRNA metabolism
Parent terms: is a regulation of RNA metabolic process
Regulates: regulates mRNA metabolic process
Child terms with annotated genes: regulation of mRNA processing (107); regulation of mRNA catabolic process (102); regulation of deadenylation-independent decapping of nuclear-transcribed mRNA (1); negative regulation of mRNA metabolic process (13); positive regulation of mRNA metabolic process (87)
